Organism: Homo sapiens
Source: Harmonizome dataset GO Biological Process Annotations 2023
Set type: biological process
Association: gene-biological process associations from curated gene annotations
Measurement: association by literature curation

Genes (34):
AMBRA1 CALM1 MAGI2 ANKLE2 PPP1R16B PPP1R7 PPP1R15A GNA12 CD300A PPIA CALM3 NSMF SPPL3 PTBP1 CALM2 CDH5 PTPA GBA1 LILRB2 DYNLL1 CAMTA1 HSP90AB1 PDGFRB PPP2R5A TGFB1
PIN1 SMPD1 CNEP1R1 MTOR AGTR2 PPP1R15B CDCA2 PRKCD ITGA1

Set: positive regulation of protein dephosphorylation
Any process that activates or increases the frequency, rate or extent of removal of phosphate groups from a protein. (Gene Ontology, GO_0035307)
Link: http://amigo.geneontology.org/amigo/term/GO_0035307
